NR1D1 (nuclear receptor subfamily 1 group D member 1)
Homo sapiens, ChEA3 tissue library, lymphatic

Content: genes co-expressed with the factor in samples of this tissue

Co-expressed genes (300):
NHERF1, FHIT, IFITM2, TNFSF14, AK8, FXYD5, SLC25A38, GALT, TTLL10, RNF207, TRGV9, IFITM1, KIT, SNAP29, IFNL1, TIAM1, CALHM2, SLC61A1, GPR108, ENPP1, CDK2AP2, S100A10, RARG, CAPN12, ELAPOR1,
ZBTB16, FAM120B, AC068533.7, UBIAD1, PLEKHN1, GPR68, PLP2, ZFP36L1, IPCEF1, SH2D1B, PTGDR, BCAS2P2, RABIF, RCBTB2, OR7M1P, RP3-497J21.1, STN1, EFHC2, RP11-217O12.1, KRT86, EMP3, EFCAB8, SCYL3, IL2RG, INPP4B,
RAPGEF6, PRAM1, RTKN2, RP11-254B13.4, ARAF, HNF4A, AC006033.22, ZNF764, IL1R1, TOX4, EMBP1, CYB561D2, TADA1, TMEM216, IL4I1, SCN1B, TRGC1, BCAS1, LTA4H, TTC39C, DAZAP2, SAP130, KB-1396H2.2, RUNX2, CEP83,
YIPF3, CATSPER1, KRT83, RNASEK, TSPAN32, S100A4, MPZL3, PDE6G, MAP1LC3B, PLD6, KLRB1, PSKH1, PLEKHF1, PCIF1, CHP1, PIGU, TBC1D31, CASTOR1, PDZK1, LEKR1, TAPBP, VRK3, LIF, CASS4, RAB37,
VPS28, DYNLT3, LST1, GLIPR2, BABAM2, TSPYL4, DRC2, CBLB, WBP1LP1, MAGIX, XCL1, SF3A3P2, B3GNT7, CARD19, BORCS5, CDIP1, C16orf54, SPN, TMEM229B, SMAP1, TXK, PIGM, AK3P5, ATG13, KLRF2,
SCML4, SPINK2, TMIGD2, RP11-526D8.11, SHH, IL23R, SGSH, STK38, NDUFS8, SLC4A10, LIN52, RPS26P21, MTND5P2, NOL4L, THEM4, TNFRSF4, RP11-420H19.3, MSX2P1, ORMDL2, RP11-813P10.1, CARD9, IST1, TRDC, GALC, CTC-432M15.3,
CCDC107, SRGAP3, CD200R1, AFMID, GREM1, RP11-694O4.1, RP11-266L9.4, CSTF1, SNX19P3, UBE3B, RP11-295B17.6, CS, RORC, MATN2, ELOVL1, COL23A1, ALG3, UBQLN2, TLDC2, ASB8, COLQ, RP5-1009N12.1, ECH1, CTSA, WDR83OS,
KRT81, KCNK17, MRPL43, SLC25A35, XCL2, NCALD, PIAS3, TAGLN2, PRUNE1, FLT3LG, RP11-396M11.1, VWA5A, BTBD9, PECR, CBLL1, ZNF574, BIN2, LYPD4, ATP5F1EP2, HMGN1P14, LRTM1, MLLT3, CRIP1, CD47, SUMO1P3,
SHFL, RP11-705C15.2, GALE, PERM1, PPP1R11, CD300C, TOR1A, CLIC3, BACC1, TOMM40L, ADK, NXT1, B9D2, PRRT2, MTCYBP3, HINT2, STAC, ARHGAP15, CYP24A1, LIN37, RP1-131F15.2, RP11-382A20.1, TNFSF11, AC002398.9, PPP1R9A,
SPDYE21, SELPLG, RHOXF2B, RP11-154D6.2, IL17RE, YWHAEP7, BIVM, MTND2P8, DXO, NDEL1, TNFSF13B, HDHD3, SP2, COA3, ABHD4, PRH1, RGS16, SH3BGRL3, FARS2, SLC35A4, MARCHF6, RP11-556O9.4, WIPF3, POGLUT2, HIF3A,
TMEM123, MTHFS, ZNG1E, PRRG3, ZC3H3, PROSER1, AL161905.1, TTC31, SLC60A2P1, IDH3G, IL27RA, SRCAP, SPATA4, AL078584.1, PREX1, MOB3A, CNN2P9, AC006509.7, PEF1, CDC14A, MARVELD2, DHX35, TRGV7, TCTA, MAFF,
JAML, JMY, ACTG1P23, NR6A1, CDADC1, RP11-24B13.2, CRAT, SLC25A48, HELZ, CIMAP1C, RP11-718M20.5, SERPINA11, SMIM12, SNAP91, ARSA, SLC25A40, ABCA2, TPT1P9, GOT2P3, GTF2IP13, TEX30, EMC6, LRRFIP1, MOSPD3, ARMC2
